Compound: PD180175
Species: Homo sapiens
Database: Probes & Drugs

Targets (4):
- AGL (amylo-alpha-1,6-glucosidase and 4-alpha-glucanotransferase): biochemical pActivity 4.96
- GAA (alpha glucosidase): biochemical pActivity 5.37
- GLB1 (galactosidase beta 1): biochemical pActivity 4.06
- PDGFB (platelet derived growth factor subunit B): biochemical pActivity 4.96
